Relations of Homo sapiens ZMYM4 in MSigDB transcription factor motif sets, through Pathway Commons

ZMYM4 has its expression controlled by CDX2; CREB1; E2F1; GATA1; GTF2A1; GTF2A2; MYOD1; NHLH1; NRF1; PAX3; PITX2; REPIN1; TFAP4; TFDP1; UBP1.